Gene set: import into nucleus (GO:0051170)
Species: Danio rerio
Database: FishEnrichr library GO Biological Process GeneRIF Predicted zscore
Set type: genes predicted for the term from their co-expression with genes already linked to it

Genes (61):
ajuba akt2 alcamb amotl2a arf1 cad cdh2 cdk1 cdk2 cemip2 ctnna1 cxadr dld dtnba efnb2b ephb4b esco2 ewsr1a fbl fgf3 foxc1a fzd7a gar1 gata6 gpc4
gspt1l inppl1a jam3b krt8 lamb1a metap2b mthfd1b ncaph nog1 nolc1 nucleolin pard6gb pcna pes1 plxnb2a.1 prpf8 rarab rock2a ror2 ruvbl2 ryk sae1 sec31a selenoh slc16a1b
smad5 smarca4a smo ssrp1a sulf1 tfap2a utp25 vangl2 wls wnt5b ybx1
